hyperandrogenism
Homo sapiens, Rat Genome Database disease ontology annotations

A condition caused by the excessive secretion of ANDROGENS from the ADRENAL CORTEX; the OVARIES; or the TESTES. The clinical significance in males is negligible. In women, the common manifestations are HIRSUTISM and VIRILISM as seen in patients with POLYCYSTIC OVARY SYNDROME and ADRENOCORTICAL HYPERFUNCTION.

Identifier: DOID:11613
Synonyms: hyperandrogenization syndrome
Parent terms: is a disorder of sexual development; is a Adrenogenital Syndrome; is a 46, XX Disorders of Sex Development
Child terms with annotated genes: cortisone reductase deficiency (2); Mullerian aplasia and hyperandrogenism (1); Hyperandrogenism, Nonclassic Type, due to 21-Hydroxylase Deficiency (1)
Evidence codes: EXP inferred from experiment; IAGP association of genotype and phenotype; ISO sequence orthology

Genes annotated directly (3):
- PPARG (peroxisome proliferator activated receptor gamma): ISO PMID:20813360
- BMPR2 (bone morphogenetic protein receptor type 2): EXP from CTD PMID:22825968
- IL6ST (interleukin 6 cytokine family signal transducer): resistance, IAGP PMID:12917504

Further genes annotated to more specific terms (4):
CYP21A2, H6PD, HSD11B1, WNT4
